Gene set: MYOG_myocyte_mm9_3
Species: Mus musculus (genes given as human orthologs)
Database: Harmonizome dataset ENCODE Transcription Factor Binding Site Profiles
Set type: transcription factor binding site profile
Association: gene-transcription factor binding site profile associations by binding of transcription factor near transcription start site of gene in cell line
Measurement: transcription factor DNA-binding by ChIP-seq

Genes (526):
AAMDC, ABCG2, ACHE, ACTA1, ACTA2, ACTN3, ADGRE5, ADO, ADRB2, ADSS1, AGBL3, AGTRAP, AKNAD1, AKR1B1, AKT1, AKT2, ALG3, ANGPTL2, ANKRD1, ANKRD2, ANKRD44, ANTXR2, APC, APOBEC2, ARHGAP24,
ARHGAP28, ARHGAP39, ARMC6, ARMCX6, ARNT, ART1, ART5, ASB10, ASB16, ASB2, ASB5, ASCC2, ASCL5, ATP2A1, ATP5ME, ATP6V1G1, AUP1, AZIN1, BAALC, BCL7A, BET1, BEX1, BIN1, BIRC5, BLOC1S1,
BOK, BORCS6, BTBD17, BTG2, C10orf105, C11orf91, C15orf62, C16orf54, C19orf25, CACNA1S, CACNB1, CACNG1, CALCOCO1, CALML4, CAND2, CAPN1, CAST, CAV3, CBLB, CCAR1, CCDC126, CCDC134, CCDC141, CCDC88B, CCDC9B,
CCN2, CCN4, CCNG2, CD109, CD47, CD63, CD82, CDC34, CDC42EP3, CDC42SE1, CDCA2, CDH15, CDK20, CELF1, CEMIP2, CEP131, CFAP97D1, CHD3, CHID1, CHKB, CHRD, CHRNA1, CHRND, CHRNG, CLEC2D,
CMBL, CMPK1, CNN2, CNNM4, COBL, CORO7, COX8BP, COXFA4, COXFA4L2, CPAP, CPQ, CRADD, CRAT, CRYAB, CSDC2, CSNK1D, CTBP1, CTF1, CTXN3, DCAF13, DCDC2C, DCLRE1C, DDIT4L, DENND2B, DES,
DGAT1, DGKD, DHRS3, DISP2, DMPK, DNAJB5, DNAJC1, DNAJC7, DOK7, DTNA, DUSP3, DVL3, DYRK2, E2F4, EAF1, ECE2, EDA2R, EGLN3, EHBP1L1, EHMT2, EIF4EBP1, EML1, ENO3, ENY2, ERLIN2,
ERLN, ESYT1, EXOC3L1, EXOSC9, F2, FAM171A2, FBXL22, FBXO17, FEM1B, FGF11, FGF21, FGFR3, FILIP1, FLII, FPGS, FUT1, G0S2, GAMT, GAR1, GATA3, GATM, GDPD1, GFRA1, GJD4, GLIS2,
GOT1, GPR132, GPR20, GSDMD, GTPBP6, H6PD, HDAC11, HECTD3, HES6, HID1, HJV, HM13, HMBOX1, HMGN1, HMGN2, HRC, HSPB2, HSPB3, HTR2B, HTRA2, IFI27L1, IFT22, IGFBP7, IGFN1, IL21R,
IL4R, INF2, ING3, INHA, INTS9, ITGB6, JAM2, JSRP1, KANSL1L, KAT14, KCTD7, KCTD9, KIAA0408, KIAA0930, KIF1B, KLF10, KLF5, KLHL31, KLHL40, KLHL41, KLHL8, KLK11, KRTAP1-5, KY, LAPTM4B,
LGALS1, LGALS12, LMCD1, LMOD1, LMOD2, LPIN3, LRBA, LRIG2, LRRC30, LSM14A, LSM4, LSMEM1, LSP1, LURAP1L, LYNX1, MACROD1, MAFA, MAGED1, MAN2A1, MAP4, MAPRE3, MASTL, MDM2, MED27, MEF2A,
MEF2C, MEIG1, METTL6, MFNG, MFSD11, MFSD2A, MICAL1, MIEF2, MIR206, MIR22, MIR22HG, MIR486-1, MIR491, MIR5100, MKNK2, MLLT11, MLYCD, MOB3C, MOB4, MPDU1, MRFAP1, MRGPRE, MS4A10, MTSS1, MTTP,
MUSTN1, MYADM, MYBPC1, MYBPH, MYC, MYH1, MYH3, MYL11, MYL6B, MYMK, MYO10, MYOM2, MYOM3, MYOZ2, MYPN, NACA, NDUFS5, NEAT1, NEIL1, NES, NEXN, NFYC, NHLRC4, NINJ1, NME1,
NOL3, NOL9, NOS2, NRAP, NUDCD1, NUP85, NUPR1, OBSL1, OGN, ORAI1, OSBPL5, OTOS, P2RX5, PACRG, PALLD, PALM2AKAP2, PALM3, PALMD, PATL1, PAXIP1, PAXX, PBXIP1, PDIA5, PDLIM2, PDLIM3,
PET117, PGAM2, PGPEP1L, PGS1, PHYHD1, PIEZO1, PIM3, PINLYP, PJA2, PLA2G15, PLA2G2E, PLA2R1, PLD1, PLEKHA7, PLEKHB1, PLIN4, PLPP7, PNMA8B, POLI, POPDC2, PPARD, PPFIA4, PPP1R10, PPP1R14B, PPP1R9B,
PPP2R3C, PPP3CA, PPP6R2, PRDM5, PRICKLE1, PRKAG3, PRKAR1A, PRKN, PRORP, PRSS33, PRUNE1, PSAT1, PSMD4, PSPN, PTGES3L, PTPA, PTPRK, PURB, PVALB, PYCR1, PYGM, RAB44, RAPSN, RFX7, RGS14,
RHOBTB1, RHOF, RIMBP3, RIMOC1, RIN1, RIOK3, RNF13, RNU11, RPL35, RPL41, RPS6KB1, RRAD, RRP15, RSF1, RTN4, RUNDC1, RUNDC3A, RUNX1, RYR1, RYR3, SACK1H, SAP30, SCAMP2, SCN4A, SCN5A,
SCX, SDC4, SEMA3D, SEMA4D, SERINC2, SGCB, SGCD, SGCG, SH3BGR, SHISA2, SHISA4, SLC25A18, SLC25A32, SLC29A1, SLC2A4, SLC31A2, SLC37A2, SLC48A1, SLC9A9, SLF2, SMARCD3, SMIM11, SMIM13, SMIM20, SMIM5,
SMPX, SMYD1, SNAI2, SNX25, SNX7, SPG21, SPG7, SREBF2, SRGAP3, SRL, SRPK3, SRSF2, ST3GAL1, ST6GALNAC4, STAC3, STAM2, STARD13, STIM1, STK25, STON2, STYXL2, SUGP2, SUN1, SURF6, SYNC,
SYT17, TAC4, TAS1R1, THAP6, TJAP1, TMCC2, TMEM109, TMEM119, TMEM120B, TMEM123, TMEM182, TMEM191C, TMEM231, TMEM9, TNC, TNFRSF11B, TNFRSF1A, TNFSF15, TNNC1, TNNC2, TNNI1, TNNI2, TNNT1, TNNT2, TNNT3,
TNS2, TOB2, TONSL, TOR3A, TP53BP1, TPD52L1, TPI1, TPM2, TPM3, TPPP3, TRAPPC3, TRIM54, TRIM55, TRIM63, TRIM72, TRMT10A, TRPM4, TSLIG3A, TTC9, TTLL7, TTN, TUBA1B, TUBB2B, TUBB6, TUBD1,
TXLNA, TXN, UAP1L1, UBAC1, UBE2D1, UBE2F, UBE2G2, UNC45B, UQCC2, UROD, USO1, VGLL3, VMA21, WWTR1, XIRP1, XRCC1, YBX3, YME1L1, ZBTB18, ZC3H10, ZFP3, ZMYM2, ZNF474, ZNF605, ZNF623,
ZNF761
